Organism: Caenorhabditis elegans
Source: Gene Ontology annotations
Aspect: biological process
Evidence codes: IDA direct assay

Genes annotated directly (1):
- cdk-7 (Cyclin-dependent kinase 7): involved in, IDA PMID:11960010

Further genes annotated to more specific terms (3):
ncbp-2 ama-1 ncbp-1

GO term: mRNA transcription
The cellular synthesis of messenger RNA (mRNA) from a DNA template.
Identifier: GO:0009299
Synonyms: cellular mRNA transcription
Parent terms: is a DNA-templated transcription; is a mRNA metabolic process
Child terms with annotated genes: mRNA transcription by RNA polymerase II (3)
